# GOMF_ALANINE_TRANSMEMBRANE_TRANSPORTER_ACTIVITY

Organism: Mus musculus
Source: MSigDB 2026.2.Mm, GO molecular function

alanine transmembrane transporter activity

Members (19):
- Slc6a14 (solute carrier family 6 (neurotransmitter transporter), member 14)
- Slc36a1 (solute carrier family 36 (proton/amino acid symporter), member 1)
- Slc6a6 (solute carrier family 6 (neurotransmitter transporter, taurine), member 6)
- Slc36a4 (solute carrier family 36 (proton/amino acid symporter), member 4)
- Slc6a19 (solute carrier family 6 (neurotransmitter transporter), member 19)
- Slc6a17 (solute carrier family 6 (neurotransmitter transporter), member 17)
- Slc3a2 (solute carrier family 3 (activators of dibasic and neutral amino acid transport), member 2)
- Slc38a3 (solute carrier family 38, member 3)
- Slc36a3 (solute carrier family 36 (proton/amino acid symporter), member 3)
- Slc38a5 (solute carrier family 38, member 5)
- Slc38a7 (solute carrier family 38, member 7)
- Slc1a4 (solute carrier family 1 (glutamate/neutral amino acid transporter), member 4)
- Slc38a4 (solute carrier family 38, member 4)
- Slc36a2 (solute carrier family 36 (proton/amino acid symporter), member 2)
- Slc38a1 (solute carrier family 38, member 1)
- Sfxn1 (sideroflexin 1)
- Slc38a2 (solute carrier family 38, member 2)
- Slc7a8 (solute carrier family 7 (cationic amino acid transporter, y+ system), member 8)
- Slc6a15 (solute carrier family 6 (neurotransmitter transporter), member 15)

Exact source: GO:0022858
